regulation of cardioblast cell fate specification
Drosophila melanogaster, Gene Ontology annotations

Any process that mediates the specification of a cell into a cardioblast. A cardioblast is a cardiac precursor cell. It is a cell that has been committed to a cardiac fate, but will undergo more cell division rather than terminally differentiating.

Identifier: GO:0042686
Parent terms: is a regulation of cardioblast differentiation; is a regulation of cardiac cell fate specification
Regulates: regulates cardioblast cell fate specification
Child terms with annotated genes: negative regulation of cardioblast cell fate specification (4)
Aspect: biological process
Evidence codes: IMP mutant phenotype

Genes annotated directly (1):
- N (Notch): involved in, IMP PMID:12756185

Further genes annotated to more specific terms (4):
- pnt (pointed)
- eve (even skipped)
- Abd-B (Abdominal B)
- lqf (liquid facets)
